Organism: Rattus norvegicus
Source: Gene Ontology annotations
Aspect: biological process
Evidence codes: IBA biological aspect of ancestor; IEA electronic annotation; IMP mutant phenotype; ISO sequence orthology; ISS sequence or structural similarity

Genes annotated directly (9):
- Washc1 (WASH complex subunit 1): acts upstream of or within, ISO
- Trarg1 (trafficking regulator of GLUT4 (SLC2A4) 1): acts upstream of or within, ISO | involved in, ISS; IBA; ISO
- Snap23 (synaptosome associated protein 23): involved in, ISS; ISO
- Stx11 (syntaxin 11): involved in, ISO
- Rab7a (RAB7A, member RAS oncogene family): involved in, ISS; ISO
- Sorl1 (sortilin related receptor 1): involved in, IEA; ISO
- Atp6ap1 (ATPase H+ transporting accessory protein 1): involved in, ISS (happens during ruffle organization); ISO
- Scarb2 (scavenger receptor class B, member 2): acts upstream of or within, ISO
- Snx27 (sorting nexin 27): involved in, IMP PMID:25136126

Further genes annotated to more specific terms (12):
Erbin, Grip1, Grip2, Lrrc1, Lrrc7, Myo5b, Nsg1, Rab11a, Rab8a, Scrib, Vamp4, Vps35

GO term: endosome to plasma membrane protein transport
The directed movement of proteins from the endosome to the plasma membrane in transport vesicles.
Identifier: GO:0099638
Parent terms: is a intracellular protein transport; is a endocytic recycling; is a establishment of protein localization to plasma membrane; is a protein localization to plasma membrane
Child terms with annotated genes: neurotransmitter receptor transport, endosome to plasma membrane (12)
